Gene list: PMC3766266-1476-4598-12-70-S2.xlsx-Wang 13 up-Gene ID
Species: Homo sapiens
Database: Enrichr library Rummagene signatures
Study: PMC3766266
Set type: gene sets mined from supplementary tables of open-access papers
Resource: https://rummagene.com/

Labelled up (963):
AATF, ABCB7, ABCC1, ABCE1, ACAA2, ACACB, ACO1, ACTL6A, ACY1, ADAMTS3, ADGRA3, ADM, ADSL, AGO2, AHCY, AHSA1, AIFM1, AIMP2, ALDH1A2, ALDH1B1, ALDOA, ALG3, ALG8, ALK, ALOX12B,
AMH, ANP32A, ANP32B, ANP32CP, ANP32E, AP2S1, APEX1, APRT, ARAF, ARHGAP29, ARMC6, ASCL1, ASS1, ATF5, ATIC, ATP13A3, ATP1B3, ATP5MC1, ATP5ME, ATP5MJ, ATP5PD, ATP5PF, ATP6V0A2, AURKA, AURKB,
BAG5, BAMBI, BANF1, BAX, BAZ1A, BCKDHA, BID, BIRC5, BLM, BMP7, BOLA2, BOLA2B, BOP1, BRCA1, BRCA2, BRMS1, BTF3, BUB1, BUB1B, BYSL, C1QBP, C2CD2, CABP1, CAD, CALCA,
CAMKK2, CAPRIN1, CBS, CCDC85B, CCDC86, CCNA2, CCNB1, CCNB2, CCNE1, CCNF, CCNH, CCT2, CCT3, CCT4, CCT5, CCT7, CCT8, CDC20, CDC25A, CDC25C, CDC45, CDC6, CDH2, CDK2, CDK4,
CDKN3, CDT1, CEBPZ, CENPA, CENPE, CENPF, CHAF1A, CHEK2, CHERP, CHRDL1, CIAPIN1, CIT, CITED1, CKAP5, CKB, CKS2, CLK2, CLNS1A, CLP1, CLPP, CNBP, CNOT1, CNPY3, COMMD4, COPE,
COX11, COX4I1, COX5A, COX6B1, COX7B, CPNE1, CPZ, CRABP1, CRYM, CSE1L, CSNK2A2, CSRP2, CSTF3, CUX2, CYB561D2, CYB5B, CYFIP1, CYP2E1, DAD1, DAP3, DCAF11, DDB2, DDN, DDR2, DDT,
DDTL, DDX1, DDX10, DDX11, DDX11L8, DDX12P, DDX19A, DDX19B, DDX27, DDX39A, DDX49, DGKZ, DHFR, DHFR2, DHODH, DHX15, DHX9, DKC1, DLGAP5, DLX5, DNASE1L2, DNMT1, DNPH1, DOLPP1, DRD4,
DUSP4, DUT, DYRK3, E2F1, E2F3, E2F5, E2F6, EBP, ECD, EEF1B2, EEF1D, EEF1G, EEF2, EFS, EHMT2, EIF2B2, EIF2B5, EIF2S1, EIF2S2, EIF3F, EIF3G, EIF3H, EIF3K, EIF3M, EIF4EBP1,
EIF4G1, EIF5, ELK1, ELOB, ELOC, EMD, EMILIN1, ENO1, ENTREP3, ERCC1, ERCC2, ERG28, ERH, ESPL1, ESRRA, ETF1, ETFA, ETV1, EWSR1, EXO1, EXOSC2, EXOSC7, F12, FAM13A, FANCA,
FANCC, FANCG, FANCI, FARSA, FASN, FAU, FBL, FBLN1, FBXO46, FEN1, FERMT2, FES, FEV, FEZ1, FIBP, FKBP4, FLAD1, FLNB, FLNC, FOXC1, FOXM1, FRG1, FTSJ1, FUBP3, FUS,
FXN, FZD2, FZD6, G0S2, G3BP1, GABRA5, GABRD, GAL, GAMT, GANAB, GAPDH, GART, GCAT, GCDH, GCHFR, GCN1, GDF5, GFRA2, GGCT, GINS1, GIPC1, GJC1, GLB1L2, GLDC, GLRX,
GMDS, GMPS, GNG4, GOT2, GPN1, GPR19, GPX1, GRB14, GRK5, GSPT1, GSR, GSTO1, GSTZ1, GTF2E2, GTF2F1, GTF3C2, GTPBP6, GTSE1, GYS1, H1-10, H1-2, H1-3, H1-4, H1-5, H2AC12,
H2AC4, H2AC8, H2AX, H2AZ1, H2BC11, H2BC13, H2BC5, H3C13, H3C14, H3C15, HACD2, HACL2, HADH, HADHA, HCCS, HDGF, HDLBP, HIF1A, HINT1, HIRIP3, HMGA1, HMGB2, HMGB3, HMGN1, HMMR,
HNRNPA1, HNRNPA1L2, HNRNPA1L3, HNRNPA2B1, HNRNPAB, HNRNPC, HNRNPCL1, HNRNPCL2, HNRNPCL4, HNRNPD, HNRNPL, HNRNPM, HNRNPU, HNRNPUL1, HOMER1, HOXD10, HOXD4, HOXD8, HOXD9, HS3ST1, HSBP1, HSD11B2, HSD17B10, HSP90AA1, HSP90AA4P,
HSPA4, HSPA9, HSPBP1, HSPD1, HSPE1, HTR7, HYAL2, IARS1, IARS2, ICA1, IDH2, IFRD2, IGBP1, IGBP1C, IGF2BP3, IGFBP2, IGFBP6, ILF2, ILF3, IMP4, IMPA2, IMPDH1, IMPDH2, IPO5, IPO7,
IRAK1, IRX5, ITIH1, JADE3, KARS1, KATNB1, KCNC1, KDELR1, KEAP1, KIF11, KIF14, KIF22, KIF23, KIF2C, KIFC1, KNTC1, KXD1, LAGE3, LAPTM4B, LARS2, LAS1L, LBR, LDHA, LDHB, LDOC1,
LIG1, LIG3, LMNB1, LMNB2, LMO3, LPGAT1, LRP3, LRP5, LRRN2, LSM12, LSM14A, LSM2, LSM3, LSM4, LSM7, LTA4H, LY6H, LYPLA1, LYRM1, LYSET, MACROH2A1, MAD2L1, MAK16, MAN2C1, MANF,
MAP2K2, MAPKAP1, MBD3, MCAT, MCM2, MCM3, MCM4, MCM5, MCM6, MCM7, MDK, MDN1, ME2, MED12, MEN1, METAP1, METTL1, METTL13, METTL18, MGA, MINPP1, MKI67, MMP2, MNAT1, MPHOSPH6,
MPST, MRE11, MRPL12, MRPL23, MRPL28, MRPL3, MRPL33, MRPL58, MRPL9, MRPS12, MRPS27, MSH6, MT1X, MT2A, MTA1, MTFR1, MTHFD1, MTHFD2, MTIF2, MTREX, MTX1, MYB, MYBL2, MYCN, MYOZ3,
NAA10, NAA11, NACA, NAE1, NALF2, NAP1L1, NCAN, NCAPD2, NCAPD3, NCAPH, NCBP1, NCBP2, NCBP2L, NDC80, NDUFA2, NDUFA7, NDUFAB1, NDUFAF3, NDUFB5, NDUFB7, NDUFS3, NDUFS6, NDUFS7, NDUFS8, NDUFV1,
NEDD8, NELFE, NEMP1, NGDN, NHP2, NIPSNAP1, NME1-NME2, NME2, NME2P1, NME4, NMU, NOAZFP, NOLC1, NONO, NOP16, NPM1, NPM3, NPRL3, NR2F1, NRGN, NSD2, NSDHL, NSMAF, NTHL1, NUBP1,
NUCLEOLIN, NUP155, NUP160, NUP188, NUP210, NUP214, NUP93, NUP98, NUTF2, NXPH2, ODC1, OIP5, OR2B6, ORC1, ORC2, OSBPL1A, OXA1L, OXSR1, P2RX5, PABPC1, PABPC3, PAF1, PAFAH1B3, PAICS, PAQR3,
PARP1, PAX3, PCCB, PCLAF, PCNA, PCOLCE, PDCD11, PDCL, PDE3B, PDGFRA, PDGFRL, PDIA6, PDS5A, PDZRN3, PER2, PES1, PFAS, PFDN6, PFKM, PFN2, PGK1, PHB2, PHGDH, PHKG2, PIGA,
PIR, PKMYT1, PLA2G2A, PLK1, PLK4, PMPCA, PNN, PNO1, POLA1, POLA2, POLD1, POLD2, POLE, POLE2, POLE3, POLR1F, POLR2D, POLR2F, POLR2H, POLR2I, POLR3D, POP1, POP4, POP7, PPAT,
PPEF1, PPIB, PPID, PPIF, PPM1D, PPM1G, PPM1H, PPP1CC, PPP2R2A, PPP5C, PPRC1, PRDX2, PRDX4, PRDX6, PRIM1, PRIM2, PRKCSH, PRKDC, PRMT1, PRMT3, PRPF19, PRPF31, PRPF4, PRPS1, PRR3,
PRRC1, PSMA1, PSMA3, PSMB4, PSMB5, PSMB7, PSMC1, PSMC3, PSMC4, PSMC5, PSMD13, PSMD2, PSMD6, PSMD7, PSMD8, PSME4, PSMG1, PTBP1, PTDSS1, PTGIS, PTMA, PTTG1, PTTG2, PTTG3P, PTX3,
PUM3, PWP1, PWP2, PYCR1, QPRT, RAB33A, RAB8A, RABEPK, RABGGTA, RAD54L, RAD9A, RAF1, RAN, RANBP1, RARS1, RBBP8, RBM14, RBM14-RBM4, RBM15B, RBM34, RBM4, RBMX, RBMX2, RBP4, RCN1,
RECQL4, RET, RFC4, RHOBTB3, RIDA, RNASEH2A, RNF113A, RPA3, RPL10A, RPL12, RPL13, RPL13A, RPL14, RPL15, RPL17, RPL18, RPL23, RPL24, RPL27A, RPL28, RPL32, RPL36A, RPL36AL, RPL37, RPL38,
RPL39L, RPL4, RPLP0, RPLP0P6, RPLP1, RPLP2, RPN1, RPP40, RPS10, RPS11, RPS13, RPS15, RPS15A, RPS16, RPS17, RPS19, RPS2, RPS20, RPS21, RPS25, RPS3A, RPS4X, RPS5, RPS6, RPS7,
RPS9, RRAS2, RRM1, RRM2, RRP12, RRP1B, RRP9, RRS1, RSL1D1, RUVBL1, RUVBL2, RYK, SAC3D1, SAFB, SAMM50, SAP30, SART1, SCML2, SCO2, SCRIB, SDC1, SEC13, SEC31A, SENP5, SERP1,
SERPINF1, SET, SETSIP, SF3B3, SH3GL3, SHC3, SHMT2, SIAH2, SIGMAR1, SIVA1, SIX3, SKP2, SLBP, SLC16A1, SLC18A3, SLC19A1, SLC1A2, SLC1A5, SLC25A3, SLC25A5, SLC27A2, SLC29A2, SLC30A3, SLC37A4, SLC43A1,
SLC4A7, SLC5A6, SLC6A15, SLC7A1, SLC7A6, SLIT1, SLN, SMAD3, SMAD5, SMARCA4, SMARCC1, SMC1A, SMOX, SNAPC1, SNAPC4, SNRPA, SNRPB, SNRPB2, SNRPD2, SNRPD3, SNRPE, SNRPF, SNRPG, SNRPGP15, SNUPN,
SOCS2, SORD, SOX11, SPAG5, SPC25, SPHK2, SPON1, SPR, SPTLC2, SQLE, SRC, SRGAP2, SRRD, SRRT, SRSF1, SRSF3, SRSF6, SRSF9, SSBP1, SSNA1, SSR2, SSR4, SSRP1, ST6GAL1, STAU2,
STIL, STIP1, STK24, STOML2, SUPV3L1, SYNCRIP, TAF10, TAF6L, TAF7, TARS1, TBC1D30, TBCA, TBCE, TBL1X, TBL1Y, TBL3, TBX2, TCF3, TCP1, TEAD4, TECR, TENM4, TFAM, TFAP4, TFRC,
TGIF2, THOP1, TIMELESS, TIMM17B, TIMM44, TK1, TKT, TLE3, TM4SF4, TMEM131L, TMEM158, TMEM243, TMEM97, TMPO, TMX1, TNFRSF10A, TNFRSF10B, TNFRSF10C, TNFRSF10D, TOMM20, TOMM40, TOMM70, TOP2A, TP53, TPI1,
TPX2, TRA2B, TRAIP, TRAP1, TRAPPC6A, TRIM28, TRIM9, TRIP13, TRMT1, TROAP, TSFM, TSLIG3A, TSPAN6, TSR1, TSR3, TST, TTF2, TTK, TTLL12, TTLL5, TUFM, TWIST1, TXNL1, TXNL4A, TYMS,
U2AF1, UBA2, UBAC1, UBE2C, UBE2M, UBE2S, UBFD1, UBN1, UBXN1, UBXN8, UCK2, UGDH, UGT8, UMPS, UNG, UQCRC1, UQCRC2, UQCRFS1, UQCRFS1P1, UQCRQ, URB2, URI1, USP10, UTP18, UTP25,
UTP3, VARS1, VBP1, VCAN, VDAC2, VGF, VIP, VRK1, VTI1B, WDR18, WDR43, WDR46, WDR62, WDR77, WEE1, WWC1, XPOT, XRCC3, XRCC6, YIF1A, YLPM1, YY1, ZBED4, ZC3H4, ZFPL1,
ZKSCAN7, ZNF146, ZNF169, ZNF239, ZNF35, ZNF473, ZNF536, ZNF670, ZNF787, ZNF8, ZNF852, ZPR1, ZWINT
